# fibroblast growth factor receptor signaling pathway involved in hemopoiesis

Organism: Mus musculus
Source: Gene Ontology annotations
Aspect: biological process
Evidence codes: IMP mutant phenotype

The series of molecular signals generated as a consequence of a fibroblast growth factor receptor binding to one of its physiological ligands, which contributes to hemopoiesis.

Genes annotated directly (1):
- Fgfr2 (fibroblast growth factor receptor 2): involved in, IMP PMID:20345253

Identifier: GO:0035603
Synonyms: FGF receptor signaling pathway involved in hematopoiesis; FGFR signaling pathway involved in hematopoiesis; fibroblast growth factor receptor signaling pathway involved in hematopoiesis; fibroblast growth factor receptor signalling pathway involved in hemopoiesis
Parent terms: is a fibroblast growth factor receptor signaling pathway; part of hemopoiesis
